PMC4872452 F2
Homo sapiens, Enrichr library PFOCR Pathways 2023

Study: PMC4872452
Set type: genes read from a pathway figure of a published paper
Resource: https://pfocr.wikipathways.org/

Genes (17):
- GPR84 (G protein-coupled receptor 84)
- TMUB1 (transmembrane and ubiquitin like domain containing 1)
- DGKA (diacylglycerol kinase alpha)
- TAFA4 (TAFA chemokine like family member 4)
- MARCKS (myristoylated alanine rich protein kinase C substrate)
- CD59 (CD59 molecule (CD59 blood group))
- GMFG (glia maturation factor gamma)
- TENT5A (terminal nucleotidyltransferase 5A)
- STOML3 (stomatin like 3)
- ADCY3 (adenylate cyclase 3)
- IFNA16 (interferon alpha 16)
- CMAS (cytidine monophosphate N-acetylneuraminic acid synthetase)
- GMFG-PS
- CD59B
- AMFR (autocrine motility factor receptor)
- IRF3 (interferon regulatory factor 3)
- CDR2 (cerebellar degeneration related protein 2)
